# Crypt Cells

Organism: Homo sapiens
Source: Enrichr library PanglaoDB Augmented 2021
Set type: marker genes of a cell type
Resource: https://panglaodb.se/

Genes (110):
ADCY5 ADRA2A AGR3 AHCYL2 AMOT ANK3 APCDD1 APLNR ARHGAP32 ASCL2 ASXL3 AXIN2 B4GALNT3 BMI1 BMP7 CAPN13 CAPN9 CDS1 CDX1 CFTR CHGA CLIC5 COBL DACT2 DLG3
EDN3 EFCC1 EPHB2 EPHB3 FAM3D FGFR2 FOXJ1 FREM1 FRZB FXYD6 GPC4 HEPH HID1 HOPX ID4 IGFBP5 IL20RA ITGA9 KALRN KCNE3 KCNQ1 LGR5 LRIG1 LRRC10B LRRN1
MAOB MCF2L MS4A8 MSI1 MYH14 MYO5B NDRG2 NEBL NEO1 NOS2 NPNT OLFM4 PARM1 PBX1 PCDH1 PCDH19 PDE9A PDZRN3 POU2AF3 PPP1R1B PPP1R9A PRIMA1 PROM1 PTPRT RAI2
RALGPS1 RASL12 RIMBP2 SCN4B SEMA6A SH3BGRL2 SHC2 SHISA6 SLC12A2 SLC44A3 SLC44A4 SLC5A1 SMOC2 SOSTDC1 SPARCL1 SPON1 SYT13 TERT TFF3 TMEM125 TMEM132C TNFRSF19 TOX3 TPPP3 TRIL
TRIM2 TSPAN11 TSPAN8 USH1C VANGL2 VWA2 WNK2 ZBTB7C ZNF423 ZNF704
